Organism: Homo sapiens
Source: Human Phenotype Ontology gene annotations

Genes with this phenotype in their diseases (4):
- KRT5 (keratin 5): Dowling-Degos disease (ORPHA:79145, occasional)
- POGLUT1 (protein O-glucosyltransferase 1): Dowling-Degos disease (ORPHA:79145, occasional)
- PSENEN (presenilin enhancer, gamma-secretase subunit): Dowling-Degos disease (ORPHA:79145, occasional)
- POFUT1 (protein O-fucosyltransferase 1): Dowling-Degos disease (ORPHA:79145, occasional)

Phenotype: Scrotal hyperpigmentation
Increased pigmentation (skin color) of the scrotum.
Identifier: HP:0012855
Synonyms: Hyperpigmentation of the scrotum; Hyperpigmented scrotum; Increased pigmentation in scrotum
Parent terms: is a Abnormal scrotum morphology
